Gene set: pcna complex
Species: Homo sapiens
Database: Harmonizome dataset COMPARTMENTS Text-mining Protein Localization Evidence Scores
Description: A protein complex composed of three identical PCNA monomers, each comprising two similar domains, which are joined in a head-to-tail arrangement to form a homotrimer. Forms a ring-like structure in solution, with a central hole sufficiently large to accommodate the double helix of DNA. Originally characterized as a DNA sliding clamp for replicative DNA polymerases and as an essential component of the replisome, and has also been shown to be involved in other processes including Okazaki fragment processing, DNA repair, translesion DNA synthesis, DNA methylation, chromatin remodeling and cell cycle regulation. (Gene Ontology, GO_0043626)
Set type: cellular component
Association: protein-cellular component associations from automated text-mining of biomedical literature
Measurement: association by text-mining

Genes (37):
- PCNA (proliferating cell nuclear antigen)
- RFC1 (replication factor C subunit 1)
- RFC3 (replication factor C subunit 3)
- RFC5 (replication factor C subunit 5)
- RFC4 (replication factor C subunit 4)
- RFC2 (replication factor C subunit 2)
- POLD4 (DNA polymerase delta 4, accessory subunit)
- XPA (XPA, DNA damage recognition and repair factor)
- CDKN1A (cyclin dependent kinase inhibitor 1A)
- FEN1 (flap structure-specific endonuclease 1)
- SERPINB8 (serpin family B member 8)
- ERCC5 (ERCC excision repair 5, endonuclease)
- DMC1 (DNA meiotic recombinase 1)
- CCN4 (cellular communication network factor 4)
- ATP1A1 (ATPase Na+/K+ transporting subunit alpha 1)
- SFPQ (splicing factor proline and glutamine rich)
- ATAD5 (ATPase family AAA domain containing 5)
- DTL (denticleless E3 ubiquitin protein ligase adapter)
- DNTT (DNA nucleotidylexotransferase)
- CDK2 (cyclin dependent kinase 2)
- VSX2 (visual system homeobox 2)
- SKI (SKI proto-oncogene)
- MSH3 (mutS homolog 3)
- LIG1 (DNA ligase 1)
- RAD17 (RAD17 checkpoint clamp loader component)
- ERCC2 (ERCC excision repair 2, TFIIH core complex helicase subunit)
- WASL (WASP like actin nucleation promoting factor)
- ERCC4 (ERCC excision repair 4, endonuclease catalytic subunit)
- CDK7 (cyclin dependent kinase 7)
- CCND1 (cyclin D1)
- ERCC1 (ERCC excision repair 1, endonuclease non-catalytic subunit)
- UNG (uracil DNA glycosylase)
- TP53 (tumor protein p53)
- RNASE3 (ribonuclease A family member 3)
- CDT1 (chromatin licensing and DNA replication factor 1)
- AICDA (activation induced cytidine deaminase)
- MAPK1 (mitogen-activated protein kinase 1)
